# N,N-dimethylaniline monooxygenase activity

Organism: Aspergillus nidulans FGSC A4
Source: Gene Ontology annotations
Aspect: molecular function
Evidence codes: IEA electronic annotation

Catalysis of the reaction: N,N-dimethylaniline + NADPH + H+ + O2 = N,N-dimethylaniline N-oxide + NADP+ + H2O.

Genes annotated directly: enables, IEA (19):
ANIA_00025, ANIA_00027, ANIA_01877, ANIA_02197, ANIA_02558, ANIA_02629, ANIA_03043, ANIA_03488, ANIA_04110, ANIA_04151, ANIA_05054, ANIA_05338, ANIA_07228, ANIA_08206, ANIA_08537, ANIA_08757, ANIA_09282, ANIA_11089, stcW

Identifier: GO:0004499
Synonyms: dimethylaniline monooxygenase (N-oxide-forming) activity; methylphenyltetrahydropyridine N-monooxygenase activity
Parent terms: is a oxidoreductase activity, acting on paired donors, with incorporation or reduction of molecular oxygen, NAD(P)H as one donor, and incorporation of one atom of oxygen
